Regulator (lncRNA or gene): TNF (tumor necrosis factor)
Species: Homo sapiens
Database: LncTarD

Positively regulated targets (1):
- HIF1A-AS1 (HIF1A antisense RNA 1): Acute-on-chronic liver failure, apoptosis process(+); PMID 29369172

Negatively regulated targets (1):
- HULC (hepatocellular carcinoma up-regulated long non-coding RNA): Osteoarthritis, inflammatory response(-); PMID 30981080
